Organism: Drosophila melanogaster
Source: FlyEnrichr library GO Biological Process 2018
Set type: genes annotated to a Gene Ontology biological process

Genes (20):
Arl1, CG44774, ena, Evi5, Fhos, Kat60, mys, PlexA, PlexB, Pten, Rab1, Rho1, scb, Sema1a, Sema1b, Sema2a, Sema2b, Sema5c, sima, sli

Set: regulation of cell migration (GO:0030334)
